Organism: Danio rerio
Source: Alliance of Genome Resources disease annotations
Evidence codes: IEA electronic annotation

Associated genes (1):
- fgfr2 (fibroblast growth factor receptor 2): implicated via orthology, IEA based on FGFR2 (Hsa), Fgfr2 (Mmu)

Disease: Beare-Stevenson cutis gyrata syndrome
A syndrome that is characterized by cutis gyrata, acanthosis nigricans and craniosynostosis, has material basis in heterozygous mutation in the FGFR2 gene on chromosome 10q26.
Identifier: DOID:0050660
Synonyms: Beare-Stevenson syndrome; BSTVS; cutis gyrata syndrome of Beare and Stevenson; cutis gyrata syndrome of Beare-Stevenson
Parent terms: is a autosomal dominant disease; is a syndrome; is a craniosynostosis; is a scalp dermatosis; is a acanthosis nigricans; is a Skin Abnormalities
